Organism: Drosophila melanogaster
Source: Alliance of Genome Resources disease annotations
Evidence codes: IEA electronic annotation

Associated genes (4):
- Tbce (Tubulin-binding cofactor E): implicated via orthology, IEA based on TBCE (Hsa)
- grn (grain): implicated via orthology, IEA based on GATA3 (Hsa)
- gcm (glial cells missing): implicated, CEA (P{UAS-gcm.R59L.FLAG}unspecified) PMID:28051179 | implicated via orthology, IEA based on Gcm2 (Mmu)
- org-1 (optomotor-blind-related-gene-1): implicated via orthology, IEA based on TBX1 (Hsa)

Further genes annotated to more specific terms (30):
Pi4KIIIalpha, Cdc45, jumu, mRpL15, slgA, p120ctn, Trxr2, pasha, mRpL40, rl, Es2, sog, MED15, CG3808, dsh, Tango2, Trxr1, sea, mbc, PlexB, esn, Hira, gcm2, sfl, Dcr-1,
pk, SIDL, Ufd1, enok, Crk

Disease: hypoparathyroidism
A parathyroid gland disease characterized by decreased function of parathyroid glands with underproduction of parathyroid hormone (PTH), leading to abnormally low ionized calcium levels in the blood.
Identifier: DOID:11199
Synonyms: idiopathic hypoparathyroidism
Parent terms: is a parathyroid gland disease
Child terms with annotated genes: hypoparathyroidism-retardation-dysmorphism syndrome (2); hypoparathyroidism-deafness-renal disease syndrome (1); familial isolated hypoparathyroidism (2); 22q11 Deletion Syndrome (30)
